microRNA: hsa-miR-152-3p (part 2 of 2)
Species: Homo sapiens
Database: DIANA-TarBase v9

Targets supported by HITS-CLIP, continued:
SYNPR, SYT1, SYT11, SYT17, SYT4, TACC2, TAF5L, TANC2, TAOK3, TARDBP, TASOR2, TAX1BP1, TBC1D13, TBC1D15, TBC1D20, TBC1D25, TBC1D30, TBC1D4, TBC1D9, TBCCD1, TBCE, TBCK, TBL1X, TBL3, TBP,
TBPL1, TCEA2, TCEAL1, TCIRG1, TEAD1, TEK, TENM2, TENM3, TENT4B, TET2, TF, TFAP2C, TFDP1, TGFB2, TGFBR1, TGIF1, THADA, THAP4, THBS2, THOC1, THSD7A, THYN1, TIAM1, TIMM23, TIMM44,
TIMM50, TIMP2, TIPARP, TLE4, TLK1, TLL1, TLN1, TLN2, TLNRD1, TM4SF1, TM4SF18, TM7SF3, TMBIM1, TMCC2, TMED2, TMED4, TMEM121B, TMEM132B, TMEM132D, TMEM147, TMEM167A, TMEM179B, TMEM181, TMEM245, TMEM25,
TMEM250, TMEM43, TMEM65, TMOD1, TMTC1, TMTC2, TMX2-CTNND1, TMX3, TNFRSF10B, TNK2, TNNI3, TNRC18, TNS2, TOB1, TOGARAM1, TOM1, TOMM40, TOP1MT, TPP2, TPX2, TRAF7, TRAK1, TRANK1, TRAPPC1, TRAPPC10,
TRAPPC11, TRERF1, TRHDE, TRIM16, TRIM2, TRIM23, TRIM28, TRIM3, TRIM33, TRIM45, TRIM9, TRIP13, TRIP6, TRPC1, TRPC4AP, TRPM7, TRRAP, TSC22D2, TSHZ1, TSPAN14, TSPAN33, TSPAN7, TSPYL2, TTBK2, TTC17,
TTC19, TTC21B, TTC3, TTC8, TTN, TTPAL, TTYH3, TUB, TUBB2A, TUBB4A, TUBE1, TUBG1, TUBG2, TUBGCP3, TUT4, TVP23B, TXNDC16, TXNIP, TXNRD1, U2SURP, UACA, UBA2, UBA6, UBALD2, UBE2E2,
UBE2H, UBE2J1, UBE2L6, UBE2Z, UBE3A, UBE3C, UBL3, UBR1, UBR3, UBR7, UBXN2B, UBXN4, UCHL5, UCKL1, UFL1, UFSP2, ULBP1, ULK1, UNC13A, UNC13C, UNC80, UNKL, USP10, USP15, USP2,
USP24, USP25, USP34, USP38, USP45, USP47, USP7, USP8, USP9Y, UTP14C, UVRAG, UXS1, VAMP1, VAMP3, VARS1, VEGFA, VKORC1L1, VMA12, VMA21, VPS11, VPS13C, VPS13D, VPS16, VPS35, VPS45,
VSIG10, VTI1A, VTI1B, VWA1, VWA5A, WAPL, WBP1, WDR26, WDR3, WDR43, WDR47, WDR54, WDR6, WDR62, WDR7, WDR73, WDR89, WFS1, WIPF2, WIPF3, WNK1, WNK2, WNK3, WNT3, WNT9A,
WRNIP1, WSB1, WSB2, WTAP, WWC2, XPC, XPNPEP1, XPO5, XPO7, XPOT, XPR1, YARS1, YIF1A, YLPM1, YTHDF1, YWHAE, YWHAG, YWHAH, ZBED8, ZBTB16, ZBTB43, ZBTB47, ZBTB7A, ZBTB8A, ZC3H11B,
ZC3H14, ZC3H15, ZC3HAV1L, ZCCHC8, ZCWPW2, ZDHHC17, ZDHHC22, ZEB2, ZFAND1, ZFAND6, ZFHX3, ZFYVE26, ZKSCAN1, ZMIZ1, ZMIZ2, ZMPSTE24, ZMYM2, ZMYM4, ZNF106, ZNF175, ZNF212, ZNF25, ZNF260, ZNF274, ZNF281,
ZNF436, ZNF440, ZNF462, ZNF484, ZNF501, ZNF507, ZNF512, ZNF543, ZNF547, ZNF594, ZNF609, ZNF615, ZNF618, ZNF629, ZNF644, ZNF649, ZNF652, ZNF704, ZNF710, ZNF8, ZNF804A, ZNF821, ZNF827, ZNF84, ZNF883,
ZNFX1, ZNHIT6, ZNRD2, ZNRF1, ZSCAN25, ZSWIM6

Targets supported by HITS-CLIP, Luciferase Reporter Assay (1):
- MAFB (MAF bZIP transcription factor B)

Targets supported by HITS-CLIP, Luciferase Reporter Assay, Western Blot (1):
IRS1

Targets supported by HITS-CLIP, PAR-CLIP (615):
AAK1 ABCF2 ABHD2 ABI1 ACVR2B ADAM10 ADNP AFDN AGFG1 AGO2 AGO3 AKAP11 AKIRIN2 ALDOC ALG13 ANKFY1 ANKRD13C ANKRD52 AP3M1 AP4E1 APH1A API5 ARCN1 ARF1 ARF4
ARHGEF12 ARHGEF37 ARL4A ARMC5 ARMC8 ARPC1A ASH1L ATF7IP ATIC ATL3 ATP2A2 ATP6V0D1 ATP6V1A ATP6V1B2 ATP6V1C1 ATXN1L AURKB AUTS2 B4GALNT1 BAHD1 BAZ2B BBX BCL2L11 BCL7A BCL7B
BIRC6 BPTF BRD4 BROX BTBD3 BTBD7 BYSL C5orf24 CAMK1D CAMK2D CAMSAP2 CAND1 CANX CARM1 CASP2 CBFA2T2 CBX6 CCDC71L CCND2 CCT6A CDC42 CDC5L CDCA2 CDK12 CDK16
CDK2 CDK5R1 CDKN1A CEP97 CERS6 CFH CHD1 CHD4 CHMP1B CKAP5 CLCN3 CLEC16A CLIP1 CLOCK CLTC CNOT1 CNOT6 CNOT7 CNST COPB1 COPS2 COPS3 CPD CPEB3 CPEB4
CPNE2 CREB1 CREBRF CSDE1 CSGALNACT2 CSRNP3 CSTF2T CTCF CTSA CTSB CYBRD1 DAB2 DCAF10 DCAF11 DCAF8 DCLRE1B DCP1A DCPS DDI2 DDX39B DDX3Y DENND10 DENND11 DENND1B DFFA
DHX33 DICER1 DIP2B DIS3 DLG5 DNAJC15 DOCK10 DOT1L DPF2 DPY19L1 DPYSL2 DR1 DSEL DYRK1B E2F7 EFCAB14 EFR3A EHMT1 EIF1B EIF4G2 ELF1 ELK4 ELOVL6 ENPP5 EP300
EP400 EPC1 EPHA4 EPHA5 EPRS1 EPS15L1 ESR1 ETNK1 EZH1 F3 FAM117B FAM120A FAM120C FAM135A FAM13B FANCM FBXL5 FBXO28 FBXW2 FCHSD2 FDFT1 FEM1B FEM1C FERMT2 FLNA
FMR1 FNBP4 FNDC3B FOSL2 FOXJ3 FRY FSTL5 FZD4 G3BP2 GATC GFPT1 GLCCI1 GLCE GNB1 GNPNAT1 GOLGA4 GPATCH2 GPATCH8 GPBP1 GPR107 GPRC5A GTF2H1 GTF3C4 GTPBP10 GUCY1B1
HCCS HDAC5 HEATR5B HIPK1 HIPK3 HIRA HIVEP2 HOOK3 HP1BP3 HUWE1 ICMT IER3IP1 IFFO2 IFT38 IKZF5 ILF3 INHBB INO80D INSIG1 ITCH ITGB8 ITPR1 ITSN1 ITSN2 JADE1
JAK1 JAK2 JMY KANSL1 KBTBD11 KBTBD2 KCMF1 KCTD20 KDM2A KDM5A KDM5B KIAA0319L KIDINS220 KIF13A KIF18A KLF10 KLF3 KLHL15 KMT2C KPNA1 KPNB1 LAMC1 LAMP1 LARGE1 LARP4B
LBR LCOR LDAH LGALS1 LMLN LMNB1 LOC112694756 LOC128125822 LONP2 LONRF3 LRP12 LRP6 LRPPRC LRRC58 LRRC8B LTBP1 LYSMD3 MACIR MACROH2A1 MANSC1 MAP3K2 MAP3K4 MAP3K9 MAP4K5 MAPK6
MAPKAPK5 MAPKBP1 MARK2 MARK3 MAZ MBD2 MBNL1 MBNL2 MCM7 MCPH1 MDC1 MDM4 MED1 MED13 MED15 MED23 MET MFF MFGE8 MGAT4A MIDN MIEF1 MIER1 MKI67 MKLN1
MOB3A MRPS7 MT-CYB MTF1 MTMR12 MTMR4 MTMR9 MTPN MTR MXI1 MYRF NAA15 NAA25 NCKAP1 NCOA2 NEK9 NFIC NFYA NOB1 NOL4L NOVA1 NPAT NPTN NR3C1 NRAS
NSD1 NSD2 NUMA1 ORC1 OSBP OSBPL10 PAFAH1B1 PAFAH1B2 PAK2 PALLD PALS1 PAN3 PBXIP1 PCDHGB6 PCGF5 PCNA PCNX1 PDE7A PDIK1L PDS5B PDZD8 PEA15 PELI1 PES1 PGAP1
PHC3 PHF12 PHF20L1 PHF23 PHGDH PHIP PHLDA1 PIGK PIK3CA PJA2 PLEKHA2 PLEKHM2 PLPBP PLXNB2 PMPCB PNISR PNRC1 POLR2B POLR3E POMT2 POU2F1 PPARGC1B PPFIA1 PPP1CC PPP1R10
PPP1R12A PPP1R12B PPP2R5D PPP4R3A PPP6R1 PPP6R2 PPP6R3 PRAG1 PREB PRKAA1 PRKACB PRKAG2 PRNP PRPF19 PRPF8 PSKH1 PSMB6 PSMC2 PSMD1 PSMD11 PTGFRN PUF60 PURA PURB PYCR2
QKI RAB10 RAB11FIP2 RAB12 RAB1B RAB34 RAB5A RAB8B RAD21 RALYL RANBP2 RANBP6 RANBP9 RANGAP1 RAPGEF6 RASA1 RBM47 RC3H1 RCHY1 RCOR1 RELCH REV3L RFC1 RFX7 RHOB
RMND5A RNF103 RNF11 RNF114 RNF139 RNF19A RNF213 RNF26 RNF41 RNF44 RO60 RORA RORB RPF2 RPL13 RPN1 RPS6KA3 RPTOR RRAGD RSBN1L RUBCN RUSC1 RYBP SACK1D SACM1L
SALL2 SALL4 SAMD10 SAMD8 SBF2 SBNO1 SCAF11 SDC4 SEC23B SEC63 SEMA7A SENP5 SERBP1 SERINC1 SERPINB9 SESN1 SESTD1 SETD5 SFT2D2 SGCB SGK1 SGMS1 SH3PXD2A SHANK2 SIK1
SIX4 SKA2 SKA3 SKI SLAIN2 SLBP SLC10A3 SLC12A7 SLC19A2 SLC1A1 SLC25A3 SLC25A46 SLC2A3 SLC38A2 SLC39A9 SLC41A1 SLC44A1 SLC46A1 SLC4A7 SLC6A6 SLC71A2 SLF2 SLIRP SMARCAD1 SMC4
SNRNP200 SNX30 SOCS4 SP1 SPART SPIRE1 SPOPL SPTBN1 SRGAP2C SRSF1 SRSF7 STARD13 STAU1 STOM STX6 STXBP5 SUPT4H1 SYNCRIP TAOK1 TARS1 TBC1D10B TBC1D23 TBCEL TBL1XR1 TES
TEX2 TEX261 TGOLN2 THOP1 TIAL1 TMCC1 TMED7 TMEM192 TMEM201 TMEM54 TMEM9B TMTC3 TNFRSF11A TNKS2 TNRC6B TNRC6C TOB2 TOMM70 TRAM1 TRAP1 TRIB1 TRIM26 TRIO TRIOBP TRIP12
TRMT13 TRMT1L TRPM6 TRPS1 TSPAN17 TTC28 TTI1 TTLL12 TUBB4B TUFM UBE2K UBE2L3 UBE4A UBN2 UBR4 UBR5 UBXN1 UGDH UHMK1 ULK2 USP28 USP3 USP31 USP32 USP42
USP48 USP6 USP9X VLDLR VMP1 VPS50 WAC WBP11 WDCP WDFY3 WDR20 WDR75 XPO4 XRN1 YIPF4 YME1L1 YOD1 YTHDF2 YTHDF3 YWHAB ZBED4 ZBTB18 ZBTB20 ZBTB4 ZBTB41
ZBTB44 ZC3H12C ZCCHC14 ZDHHC7 ZFAND5 ZFX ZFYVE16 ZFYVE9 ZHX1 ZNF142 ZNF148 ZNF24 ZNF367 ZNF613 ZNF805

Targets supported by HITS-CLIP, PAR-CLIP, qCLASH (2):
- HIBCH (3-hydroxyisobutyryl-CoA hydrolase)
- SHCBP1 (SHC binding and spindle associated 1)

Targets supported by HITS-CLIP, qCLASH (3):
- ABCC2 (ATP binding cassette subfamily C member 2)
- ALDH7A1 (aldehyde dehydrogenase 7 family member A1)
- FRMD4A (FERM domain containing 4A)

Targets supported by Luciferase Reporter Assay, PAR-CLIP, Western Blot (1):
IGF1R

Targets supported by Luciferase Reporter Assay, Western Blot, qPCR (1):
DNMT1

Targets supported by PAR-CLIP (816):
ABCA1, ABCA12, ABHD5, ABLIM1, ABRAXAS2, ACBD5, ACKR3, ACTL6A, ACTR3, ADNP2, ADRM1, AGL, AGO1, AKAP1, ALG3, AMMECR1, AMMECR1L, AMOTL2, ANAPC15, ANKHD1-EIF4EBP3, ANKRD11, ANKS6, ANO6, ANP32A, ANP32E,
ANXA2, APOB, ARAP3, AREL1, ARHGAP1, ARHGAP12, ARID1A, ARID3A, ARID4B, ARID5B, ARL4C, ARL8B, ARMC6, ARSJ, ASF1A, ATAD5, ATF6, ATF7IP2, ATL1, ATOSA, ATP11C, ATP2C1, ATP5MC3, ATRX, ATXN7L3,
B4GALT5, BAG2, BAZ1B, BAZ2A, BCL11A, BCL2L13, BCL9, BCS1L, BEND4, BLCAP, BLM, BMAL2, BOD1L2, BRAP, BRWD3, BTF3, BTG3, BTN2A1, BTN3A1, BUB1B, BUD23, BUD31, C19orf25, C1D, C3orf38,
CA13, CACNG4, CALCRL, CALR, CAPRIN2, CAPZA1, CAPZB, CASP8, CBFB, CBLN3, CBR1, CBX2, CCDC12, CCDC134, CCDC14, CCDC47, CCL3, CCN1, CCNA2, CCNB1, CCNB1IP1, CCNG2, CCNT1, CD69, CD83,
CDC23, CDCA5, CDIN1, CDK6, CDK8, CDKN1B, CDPF1, CEBPB, CENPN, CEP350, CFHR5, CFLAR, CGGBP1, CHAC1, CHD9, CHM, CHUK, CIAO2B, CILK1, CKAP2L, CLCN5, CLDN12, CLINT1, CLN8, CLTA,
CMSS1, CNIH4, CNOT10, CNOT4, COBLL1, COL4A5, COPS4, COX6A1, CPNE1, CPNE5, CPT1A, CPT2, CRIPT, CRYBG1, CRYBG3, CS, CSMD1, CSNK1A1, CSNK1G1, CST3, CTNNA1, CTNNB1, CTSC, CUX1, CWC25,
CXorf38, CYFIP2, CYP7B1, DAG1, DARS2, DCAF16, DCAF7, DCP2, DCUN1D3, DDA1, DDX31, DDX3X, DDX47, DEDD, DENND4A, DENND4B, DGKE, DGKH, DGKZ, DHX36, DIDO1, DIP2A, DLL3, DLL4, DNM1L,
DNPEP, DOK4, DSC3, DSE, DSG2, DTNBP1, DVL3, DYNC1LI2, E2F2, EGLN1, EIF1AX, EIF3F, EIF4E2, ELL, ELMO1, ELMO2, EMB, ENPP4, ENSG00000284292, EOGT, ERAP1, ERCC4, ERLIN2, ESS2, ETHE1,
ETV5, EXD2, EXOC7, EXOSC2, EYA4, FAF2, FAM110C, FAM13A, FAM81A, FANCD2, FASTKD4, FBH1, FBXL20, FBXL3, FBXO11, FBXO46, FBXW7, FKBP4, FKTN, FMNL3, FNDC3A, FNTA, FOS, FOXN2, FXR1,
FYN, FZD6, G6PD, GATAD2B, GBA2, GBE1, GCA, GCNT4, GET1, GID8, GLMP, GNB3, GOLT1B, GOPC, GPR157, GPR174, GPR183, GPRIN3, GRB10, GSTK1, GTF2A1, GTF2F1, GTPBP3, GTPBP4, GTPBP8,
H2AZ2, HAT1, HAUS5, HBS1L, HCFC2, HDAC7, HDLBP, HERC1, HERPUD1, HIST1H3B, HIVEP1, HJURP, HLA-A, HLA-B, HLA-C, HLA-DRB5, HMCES, HMG20A, HNRNPR, HPCAL4, HPRT1, HPS5, HSP90AB1, HSPA13, HSPE1,
IER3, IFI16, IFT46, IGIP, IGLL5, IKBIP, IL12A, IL21R, INTS9, IPO9, IRF1, IRF8, IRS2, ISG20L2, ITPRIP, JCAD, JKAMP, KAT2B, KATNAL1, KAZN, KBTBD6, KBTBD8, KCNG3, KCNK5, KCNN2,
KCTD15, KHSRP, KIAA1586, KIF15, KIF5B, KLF12, KLF13, KLF5, KLF6, KLHL33, KLHL9, KMT5B, KNL1, KRIT1, KRT80, LAMP2, LARP4, LASP1, LATS2, LDAF1, LDHB, LIMD1, LIMS1, LIN28B, LINS1,
LIPA, LLGL1, LLPH, LMBRD1, LMTK2, LNX1, LNX2, LRATD2, LRP1, LRP8, LTA4H, LTAP1, LYRM2, LZTS3, MAD2L1, MAGEB2, MALT1, MAP2K1, MAP3K20, MAP4K1, MAPK1, MARCHF5, MARCHF9, MBD6, MCU,
MDM2, MECP2, MED25, MED7, MEF2A, MELK, MEPCE, METTL2B, MFSD6, MGRN1, MICU3, MINDY2, MIOS, MITF, MKRN2, MKRN3, MLLT1, MMD, MMP14, MON1B, MORF4L1, MPDU1, MPPED1, MREG, MRPL28,
MRPL35, MRPS30, MS4A1, MSL1, MSTO1, MT-CO3, MT-ND1, MT-ND2, MTA3, MTBP, MTDH, MTFR2, MTHFR, MTIF2, MTMR3, MUTYH, MXD1, MYO18A, MYO5B, NABP1, NACC2, NAP1L5, NAT1, NAT10, NBL1,
NCF2, NCOA7, NCS1, NDC1, NDUFA5, NDUFA7, NDUFAF1, NECAP1, NEXMIF, NFIB, NFKBIE, NFRKB, NHSL3, NIFK, NKAPD1, NKIRAS1, NKTR, NLRP1, NMNAT3, NOC2L, NOL9, NPEPL1, NPM1, NR1D2, NR4A1,
NR6A1, NSD3, NSDHL, NTN1, NUFIP2, NUP153, NUP214, NUP42, NUP43, NUP62, NUP85, NUP98, NXT2, OAS3, OBI1, OGG1, OR1B1, OR6C75, ORC3, ORC6, OTUD1, OTUD3, OTUD4, OTX1, P2RY8,
PALS2, PAMR1, PAPOLG, PARVA, PATL1, PAXX, PCDHA10, PCDHA5, PCDHB4, PCED1A, PCIF1, PCNX4, PDHX, PDLIM3, PDRG1, PDZD11, PER1, PGGT1B, PHF11, PHF14, PHLDB2, PIGA, PIGM, PIGW, PIH1D1,
PIM2, PKMYT1, PLAA, PLEC, PLEK, PLEKHA5, PLEKHB2, PLEKHO2, PLIN2, PLPP3, PLPP5, PML, PMM2, PNLDC1, PNMA5, POLRMT, POMP, PPARD, PPHLN1, PPIG, PPIL6, PPM1A, PPP1R37, PPP3CB, PPTC7,
PRDM1, PRDM4, PRKAG1, PRPS1, PRRC1, PRRG4, PRSS16, PSMA4, PSMA5, PSMB2, PSMB3, PSMC4, PSMD14, PSMD3, PSMD4, PSMD6, PTAFR, PTBP1, PTGS2, PTK2, PTPA, PTPRF, PTPRN, PXK, PXYLP1,
QARS1, QRSL1, R3HDM1, RAB14, RAB3GAP1, RAB3GAP2, RAB5B, RABGAP1, RABGAP1L, RABGEF1, RAD50, RAD51D, RAP1A, RASD1, RASSF8, RBBP8, RBCK1, RBM34, RBM38, RBPJ, RCAN3, RCC2, RCN2, RCSD1, RDH10,
RECK, RELA, REST, RETREG2, RETSAT, REXO1, RFWD3, RHOBTB3, RIMOC1, RIPOR1, RLIM, RND3, RNF168, RNF6, RNPS1, ROCK2, RPL11, RPL14, RPL18, RPL28, RPL37A, RPL4, RPL6, RPS20, RPS6KC1,
RRM1, RRM2, RRP9, RSL1D1, RTCB, RTKN, RTL10, RTN4, RUFY2, RUNX3, S1PR4, SAMTOR, SATB2, SBDS, SCARB1, SCO1, SDC1, SDHAF2, SDR39U1, SEC24C, SEL1L3, SELPLG, SEPTIN2, SEPTIN7, SERINC3,
SERPINH1, SETD4, SETD7, SEZ6L2, SF3A1, SF3B3, SGCA, SGPP1, SH3BP5L, SIAH2, SIGMAR1, SKIC3, SKIDA1, SLC16A10, SLC16A7, SLC25A23, SLC25A32, SLC26A2, SLC30A8, SLC32A1, SLC35E1, SLC36A4, SLC39A8, SLC41A3, SLC4A1AP,
SLC71A3P, SLC7A5, SLF1, SLMAP, SMARCE1, SMN1, SMN2, SNRNP27, SNU13, SNX11, SNX13, SNX17, SNX2, SOCS5, SOS1, SOS2, SOX5, SPATA2, SPATA22, SPATS2, SPINT2, SPRED2, SPTSSB, SQSTM1, SREBF1,
SRFBP1, SRP68, SRRM2, SS18, SSBP3, SSH2, SSR1, SSR3, SSRP1, ST14, ST3GAL3, STAG1, STAG2, STARD3NL, STARD7, STAU2, STC2, STIM2, STK11, STK4, STX11, SUN2, SUPT20H, SUZ12, SYVN1,
TAF1, TAF1B, TAF3, TAF9B, TALDO1, TBC1D14, TECPR2, TECR, TENT5C, TFB1M, TGFBR2, TGFBRAP1, THAP11, THOC3, THRA, THY1, TIGAR, TLK2, TMC2, TMED10, TMEM106B, TMEM115, TMEM123, TMEM165, TMEM168,
TMEM170A, TMEM170B, TMEM39B, TMEM62, TMEM64, TMOD3, TMSB10, TMSB4X, TNFAIP8, TNFRSF1A, TNFRSF8, TNKS, TNNT2, TNPO2, TOM1L2, TOP1, TOP2B, TOR1AIP2, TP53, TP53INP1, TPGS2, TPI1, TRAF4, TRIAP1, TRIB3,
TRIM58, TRIM59, TRIM71, TSC22D1, TSC22D4, TSEN34, TSKU, TSLIG3A, TTLL11, TUBGCP2, TUFT1, TULP4, TYK2, TYW1, U2AF2, UBA1, UBC, UBE2A, UBE2D3, UBE2E3, UBE2G1, UBE2O, UBE2W, UBIAD1, UEVLD,
ULK3, UPP2, UQCRB, USP46, USP54, UTRN, VCP, VCPIP1, VEZF1, VIRMA, VMO1, VPS37A, VPS54, WASL, WDR36, WEE1, WNT10B, WRN, WWP2, XBP1, XPO6, XRCC5, YY1, YY1AP1, ZBTB10,
ZBTB37, ZBTB6, ZBTB7B, ZC3H7A, ZCCHC2, ZDHHC4, ZDHHC9, ZEB1, ZFP36L2, ZKSCAN4, ZMAT3, ZMYM6, ZNF217, ZNF253, ZNF28, ZNF292, ZNF3, ZNF317, ZNF384, ZNF394, ZNF398, ZNF414, ZNF429, ZNF445, ZNF451,
ZNF460, ZNF470, ZNF473, ZNF529, ZNF562, ZNF678, ZNF681, ZNF705G, ZNF717, ZNF736, ZNF746, ZNF800, ZNF845, ZNF92, ZRANB1, ZYG11A

Targets supported by PAR-CLIP, qCLASH (2):
- BUB1 (BUB1 mitotic checkpoint serine/threonine kinase)
- GXYLT1 (glucoside xylosyltransferase 1)

Targets supported by qCLASH (9):
- ANKRD33B (ankyrin repeat domain 33B)
- CKS1B (CDC28 protein kinase regulatory subunit 1B)
- DNAJC8 (DnaJ heat shock protein family (Hsp40) member C8)
- EEF2 (eukaryotic translation elongation factor 2)
- LOC114841035 (uncharacterized LOC114841035)
- MLEC (malectin)
- RPN2 (ribophorin II)
- SOX9 (SRY-box transcription factor 9)
- YBX3 (Y-box binding protein 3)
